Organism: Mus musculus
Source: Gene Ontology annotations
Aspect: cellular component
Evidence codes: IEA electronic annotation; ISO sequence orthology; ISS sequence or structural similarity

Genes annotated directly (4):
- Litaf (LPS-induced TN factor): located in, ISS; IEA; ISO
- Rab21 (RAB21, member RAS oncogene family): located in, IEA; ISO
- Rab5a (RAB5A, member RAS oncogene family): located in, IEA; ISO
- Snx5 (sorting nexin 5): located in, ISS; IEA; ISO

GO term: cytoplasmic side of early endosome membrane
The leaflet of the early endosome membrane that faces the cytoplasm, including any protein embedded in, attached to, or peripherally associated with it.
Identifier: GO:0098559
Synonyms: external leaflet of early endosome membrane; external side of early endosome membrane
Parent terms: is a cytoplasmic side of endosome membrane; part of early endosome membrane
